Organism: Mus musculus
Source: Gene Ontology annotations
Aspect: biological process
Evidence codes: IDA direct assay; IEA electronic annotation; IMP mutant phenotype; ISO sequence orthology; ISS sequence or structural similarity

Genes annotated directly (3):
- Nr4a3 (nuclear receptor subfamily 4, group A, member 3): involved in, IMP PMID:24586680
- Fcer1g (Fc receptor, IgE, high affinity I, gamma polypeptide): acts upstream of or within, IDA (positively regulates mast cell cytokine production) PMID:14764707; IMP (positively regulates mast cell cytokine production) PMID:14764707
- Kit (Kit proto-oncogene receptor tyrosine kinase): involved in, ISS; IEA; ISO

GO term: positive regulation of mast cell cytokine production
Any process that activates or increases the frequency, rate, or extent of mast cell cytokine production.
Identifier: GO:0032765
Synonyms: up regulation of mast cell cytokine production; up-regulation of mast cell cytokine production; upregulation of mast cell cytokine production
Parent terms: is a regulation of mast cell cytokine production; is a positive regulation of myeloid leukocyte cytokine production involved in immune response
Regulates: positively regulates mast cell cytokine production
